Gene set: HTC-C3
Species: Homo sapiens
Database: Harmonizome dataset GDSC Cell Line Gene Expression Profiles
Description: A immortal human thyroid gland-derived cell line cell that has the characteristics: Secretes IL-1,TGFα,KGM-CSF but not thyroglobulin (Cell Line Ontology, CLO_0050946)
Set type: cell line
Association: gene-cell line associations by differential expression of gene across cell lines
Measurement: gene expression by microarray

High expression (272):
VPS13D, ITCH, NXF2, TRAFD1, MYO9B, PKN1, OCEL1, MARK3, ABHD8, NDRG4, NR2F6, SH3GLB2, SCP2, RRAS2, DLGAP4, YIPF2, GIPC1, UBQLN2, STX10, EIF4A2, CLIP4, COLGALT1, LYPLA1, GSK3B, ELL,
RNF114, PGPEP1, ADK, APOOL, COPB1, SYNPO2L, ADAMTS9, G0S2, CLSTN1, CD14, NR2C2, PAOX, KHNYN, B3GNT3, KLHL26, ARL14, UBC, EREG, STX5, GCKR, PARP3, SCCPDH, BMAL2, TCP11L1, WHR1,
FBXO2, RASA1, ZFAND5, LPAR2, UBA52, PLEKHG3, RAI14, GADD45GIP1, RPL10L, TSLIG3A, CDH8, DNMT3B, INPP4B, PDZK1IP1, NUDT21, LHPP, DNASE2, KLF3, FAM32A, HBD, PLVAP, DVL1, GPX4, AOC2, PGLS,
ADGRA3, TPCN1, HMGA1, MARF1, EFHD2, CRYGB, PLAT, PNPLA2, AKAP8L, MEAK7, AKR1B1, PIGQ, TSG101, ABTB2, ASAP2, GCDH, ARF4, SLPI, GET3, THRB, SIN3B, WIZ, RAI1, ARCN1, RFXANK,
PRKCI, ZBTB25, B4GALT5, NECAP2, EPOR, RAB40C, RAB11FIP5, RNF2, DHPS, ANKRD13C-DT, PADI1, IL3, KLHL24, VLDLR, MELTF, QPRT, GOLT1B, PLEKHM2, TMSB10, HEMK1, TRMT1, SEC14L2, ARHGAP29, PACSIN3, ATP2C1,
MSMO1, LSM4, ILK, FOXK2, ECSIT, SERP1, HOMER3, SMURF1, SLC28A3, HOXD1, BET1L, CEP63, LCMT1, ADAM8, ADAM18, TIMP2, INO80B, BPESC1, MT2A, TRAF3IP2, HBB, PTPN21, LOC642236, MAU2, MT1H,
MCTS1, B2M, SLC25A28, LITAF, MON1B, SRPK1, TRAPPC4, PISD, GFER, KRT81, MRPL34, ATP13A3, ZFPL1, RPS25, ZNF426, EIF3M, PHF1, GSDMB, CAST, CHST5, KCMF1, ADM, MTCH1, PI4K2A, ANXA7,
EIF2S2, CRELD1, CCDC85B, KARS1, MSLN, IL18, XDH, TRIP4, CRTC1, RAB3D, BCAR3, TACSTD2, COPE, PHLPP1, VAC14, TRIM8, MVD, SLC22A6, ZHX3, CTH, TALDO1, CDA, BAP1, MARCHF5, SIRT5,
IL27RA, TNFRSF11A, ITGB7, ATG7, F11R, NDUFB7, NOTCH2, GPX1, MT1G, TMEM51, POLG, CHERP, CC2D1A, PSPC1, CRY2, TNFRSF1A, GOLGA2, FCHO1, RSPH14, NEUROG3, CTNNAL1, RASSF7, AGFG2, OR7E156P, PLLP,
DNAJB1, CAMK2N1, SEC13, CSAD, RBMS2, PI3, RAPGEF3, F13B, LHX5, MTHFR, GALNT12, ANKHD1, SERPINA2, FXR1, SPON1, POMT2, NELFE, PLPPR2, TTC23, SIRPG, ATXN3, PTP4A2, GHSR, IL15, AOC3,
COPS2, SNX15, STRAP, CAPG, ANXA11, H1-2, RNF141, UBE2D1, RHD, STN1, C6, ZP4, HEBP2, FPR1, RARG, GAN, ZNF506, NPBWR2, GJA5, SERPINA7, SBNO2, TFDP2

Low expression (305):
URB2, PRRC2C, NCAPD3, CDC7, CHD1L, TRAK2, ACTR8, SON, PUS7, ILKAP, LOC81691, ZBED1, TRA2B, PSMB1, SCAF4, CCNT1, MAD2L1BP, GINS1, TYMS, CHKA, PRP4K, SRSF2, AHSA2P, SEPTIN2, APOO,
PFAS, STARD7, HPCAL4, ZFX, TRPM8, TBCE, SNX4, AEN, PHTF2, METTL16, LYRM2, LANCL2, RAB11FIP2, POLE, MRM2, NDUFB2, HNRNPU, KMT5B, EIF1AX, TIPRL, EXO1, RAN, SLC25A15, SNRNP27, ITFG2,
NAB2, FUS, PRMT7, RAD51D, HARS1, SYNJ1, SAXO6, IPO9, UBE2G2, RHOBTB2, MTARC2, WASHC4, YTHDC2, DHX9, GIGYF2, WDR62, DLEU2, DYRK1A, PTCD1, RBM48, RBM8A, VPS16, CACYBP, POLE2, SMC1A,
CCNT2, ZNF180, FBXO9, PEX1, SLC35E3, BTRC, TMX1, SPDL1, SLC2A3P1, C1QBP, PCF11, TIMM50, MTG1, SRSF3, CLU, TM2D1, USP9X, TROAP, KRR1, PSMB4, UBE2N, RFC5, ERCC8, FASTKD1, TUBGCP3,
ZBTB44, SAE1, SOD1, CENPM, BCLAF1, CENPI, ATP5PF, EIF4EBP2, COX15, WDR3, ZWINT, MAX, NME1, CTPS1, CDK13, CNOT2, SEPTIN7, MYBL2, RFC3, HNRNPAB, MARCHF7, BRAP, ZNF235, PSMC3IP, TOR1AIP1,
TSPAN3, CKS1B, RBM3, NOP56, NPL, TIMM22, SNRPD1, EP400, METTL8, ATP5MF, TMPO, NFYB, CYCS, ZBTB10, ORC5, MAP3K2, RABIF, SCAF8, ZBTB22, ABCB6, HEATR3, CHCHD3, PUS7L, ZMYM4, NEK4,
EPB41L3, MTPAP, HSPE1, HNRNPR, ITM2C, CHUK, TMX2, TRPC4, SLC1A4, TARBP1, NDC80, VPS41, AASDHPPT, RPS28, H2AC14, MOB4, XPA, TGS1, HDHD5, PPME1, POLR2J, SCN1A, ID2, ROCK2, KIF15,
HAUS5, NUDT1, POLR3C, RAD51AP1, AGPAT5, SIRT2, ZDHHC17, ATP6V1A, PAXIP1, PRPF3, FBXO5, PSMD14, SRF, RPL39L, PEX3, POLA1, ASB7, WTAP, HOXA7, UBXN8, IL6R, FAM234B, NUCLEOLIN, SETMAR, CEP350,
HDAC4, TMEM106C, DHX40, HSPA9, EXOSC2, CENPU, PFKFB3, ASH1L, POLR2D, VPS45, FAM20B, FOXM1, ANKRD36B, PSKH1, CSPP1, SPAG6, MRPL44, STX6, E2F6, PRPF40A, SP3, ATIC, MAP3K15, ECM1, EIF5A,
DNAAF5, CLN6, TRA2A, CARD8, CIT, FANCI, CCND3, HOXC4, LARP4, EHMT1, RBM14, MAT2A, DTL, SHCBP1, RAPGEF6, SNRPF, SENP6, PLCE1, ANP32E, ACTA1, SRSF9, PCDHA5, BAZ1B, HSPD1, H2AZ2,
POP1, TDG, BLM, ZBTB40, SPAG5, RAD51, LEMD3, CDC25A, RRS1, CDC6, RBBP7, ZNF394, MED1, PDAP1, ACADM, MYO9A, SETD1A, ATP5F1B, TRAPPC6A, GINS2, BCL7A, NUP50, ALAD, CASD1, SLC25A17,
ZNF286A, VPS26A, FASTKD3, TRMT13, MSX2, PREPL, ACAD8, PLA2G1B, RABEPK, VPS13A, TOR3A, AMD1, TIGD6, ZNF189, TSNAXIP1, NEK2, TCN1, MYBL1, XPO1, POLD1, RACGAP1, DUSP12, HOXC6, ZZEF1, ABCA3,
GINS3, RPIA, IL1R2, SEPHS1, STAR
